Srf (serum response factor) (part 2 of 4)
Mus musculus, TFLink, small- and large-scale evidence

Targets, continued:
Edem3, Edf1, Edil3, Edn1, Edn2, Ednra, Edrf1, Eea1, Eed, Eef1a1, Eef1a2, Eef1akmt1, Eef1akmt2, Eef1akmt3, Eef1akmt4, Eef1b2, Eef1d, Eef1e1, Eef1g, Eef2, Eef2k, Eef2kmt, Eefsec, Eeig1, Eeig2,
Eepd1, Efcab11, Efcab12, Efcab14, Efcab5, Efcab6, Efcab7, Efcab9, Efcc1, Efemp2, Efhb, Efhc1, Efhc2, Efhd2, Efl1, Efna1, Efna2, Efna3, Efna5, Efnb1, Efnb2, Efr3a, Efr3b, Eftud2, Egf,
Egflam, Egfr, Egln1, Egln2, Egln3, Egr1, Egr2, Egr3, Egr4, Ehbp1, Ehbp1l1, Ehd1, Ehd2, Ehd3, Ehd4, Ehhadh, Ehmt1, Ehmt2, Ei24, Eid1, Eid2b, Eif1, Eif1a, Eif1ad, Eif1ax,
Eif1b, Eif2a, Eif2ak1, Eif2ak2, Eif2ak3, Eif2ak4, Eif2b1, Eif2b2, Eif2b3, Eif2b4, Eif2b5, Eif2d, Eif2s1, Eif2s2, Eif2s3x, Eif2s3y, Eif3a, Eif3b, Eif3c, Eif3d, Eif3e, Eif3f, Eif3g, Eif3h, Eif3i,
Eif3j1, Eif3j2, Eif3k, Eif3l, Eif3m, Eif4a1, Eif4a2, Eif4a3, Eif4b, Eif4e, Eif4e2, Eif4e3, Eif4ebp1, Eif4ebp2, Eif4enif1, Eif4g1, Eif4g2, Eif4g3, Eif4h, Eif5, Eif5a, Eif5a2, Eif5b, Eif6, Eipr1,
Elac1, Elac2, Elapor1, Elapor2, Elavl1, Elavl2, Elavl4, Elf1, Elf2, Elf3, Elf4, Elf5, Elfn1, Elk1, Elk4, Ell, Ell2, Elmo1, Elmo2, Elmo3, Elmod1, Elmod2, Elmod3, Eln, Eloa,
Elob, Elobl, Eloc, Elof1, Elovl1, Elovl2, Elovl3, Elovl4, Elovl5, Elovl6, Elovl7, Elp1, Elp2, Elp3, Elp4, Elp5, Elp6, Emc1, Emc10, Emc2, Emc3, Emc4, Emc6, Emc7, Emc8,
Emc9, Emd, Eme1, Eme2, Emg1, Emid1, Emilin1, Emilin2, Eml1, Eml2, Eml3, Eml4, Eml6, Emp1, Emp3, Emsy, Emx2, Enah, Enc1, Endod1, Endog, Endov, Engase, Enho, Enkd1,
Enkur, Eno1, Eno3, Eno4, Enoph1, Enox1, Enox2, Enpep, Enpp4, Enpp5, Ensa, Enthd1, Entpd1, Entpd3, Entpd5, Entpd6, Entpd7, Entr1, Entrep1, Entrep2, Eny2, Eogt, Eomes, Ep300, Ep400,
Epas1, Epb41, Epb41l1, Epb41l2, Epb41l4a, Epb41l4b, Epb41l5, Epc1, Epc2, Epcam, Epdr1, Epg5, Epha1, Epha2, Epha3, Epha4, Epha5, Epha6, Epha7, Ephb1, Ephb2, Ephb3, Ephb4, Ephb6, Epm2aip1,
Epn1, Epn2, Epn3, Epo, Epor, Eprs1, Eps15, Eps15l1, Eps8, Eral1, Erap1, Erbb2, Erbb3, Erbin, Erc1, Erc2, Ercc1, Ercc2, Ercc3, Ercc4, Ercc5, Ercc6, Ercc6l, Ercc6l2, Ercc8,
Ereg, Erfe, Erg28, Ergic1, Ergic2, Ergic3, Erh, Eri1, Eri2, Eri3, Erich1, Erich2, Erich5, Erich6b, Erlec1, Erlin1, Erlin2, Ermp1, Ern1, Ero1a, Ero1b, Erp29, Erp44, Errfi1, Esam,
Esco1, Esco2, Esd, Esf1, Esm1, Espl1, Espn, Espnl, Esr1, Esr2, Esrp1, Esrp2, Esrra, Esrrg, Ess2, Esyt1, Esyt2, Esyt3, Etaa1, Etf1, Etfa, Etfb, Etfbkmt, Etfdh, Etfrf1,
Etl4, Etnk1, Etnk2, Ets1, Ets2, Etv1, Etv3, Etv4, Etv5, Eva1a, Eva1c, Evc, Evc2, Evi2a, Evi5, Evi5l, Evl, Evpl, Ewsr1, Exd1, Exd2, Exo1, Exo5, Exoc1, Exoc2,
Exoc3, Exoc3l4, Exoc4, Exoc5, Exoc6, Exoc6b, Exoc7, Exoc8, Exog, Exosc1, Exosc2, Exosc3, Exosc4, Exosc5, Exosc7, Exosc8, Exosc9, Exph5, Ext1, Ext2, Extl2, Extl3, Eya1, Eya2, Eya3,
Eya4, Ezh1, Ezh2, Ezr, F11r, F2r, F2rl2, F3, F8a, Fa2h, Faap100, Faap20, Faap24, Fabp12, Fabp5, Fadd, Fads1, Fads2, Fads3, Fads6, Faf1, Faf2, Fah, Fahd1, Fahd2a,
Faim, Fam107b, Fam110a, Fam111a, Fam114a1, Fam114a2, Fam117a, Fam117b, Fam120a, Fam120b, Fam124a, Fam131a, Fam131b, Fam133b, Fam135a, Fam13b, Fam13c, Fam149a, Fam149b, Fam151b, Fam161a, Fam161b, Fam162a, Fam167a, Fam167b,
Fam168a, Fam168b, Fam171a1, Fam171a2, Fam171b, Fam174a, Fam174c, Fam178b, Fam184a, Fam185a, Fam186a, Fam187b, Fam193a, Fam193b, Fam199x, Fam204a, Fam20a, Fam20b, Fam20c, Fam216a, Fam217b, Fam219a, Fam219b, Fam220a, Fam221a,
Fam221b, Fam222a, Fam222b, Fam227a, Fam227b, Fam228b, Fam229b, Fam234a, Fam234b, Fam241b, Fam32a, Fam3a, Fam3c, Fam43a, Fam43b, Fam47e, Fam50a, Fam50b, Fam53a, Fam53b, Fam53c, Fam72a, Fam76a, Fam76b, Fam81a,
Fam89a, Fam89b, Fam8a1, Fam90a1b, Fam91a1, Fam98a, Fam98b, Fam98c, Fan1, Fanca, Fancb, Fancc, Fancd2, Fance, Fancf, Fancg, Fanci, Fancl, Fancm, Fank1, Far1, Farp1, Farp2, Fars2, Farsa,
Farsb, Fas, Fasn, Fastk, Fastkd1, Fastkd2, Fastkd3, Fastkd5, Fat1, Fat4, Fate1, Fau, Faxc, Fbf1, Fbh1, Fbl, Fblim1, Fbll1, Fbln1, Fbln2, Fbln7, Fbn1, Fbp2, Fbrsl1, Fbxl12,
Fbxl13, Fbxl14, Fbxl15, Fbxl16, Fbxl17, Fbxl18, Fbxl19, Fbxl2, Fbxl20, Fbxl21, Fbxl22, Fbxl3, Fbxl4, Fbxl5, Fbxl6, Fbxl7, Fbxl8, Fbxl9, Fbxo10, Fbxo11, Fbxo16, Fbxo17, Fbxo2, Fbxo21, Fbxo22,
Fbxo24, Fbxo25, Fbxo27, Fbxo28, Fbxo3, Fbxo30, Fbxo31, Fbxo32, Fbxo33, Fbxo34, Fbxo36, Fbxo38, Fbxo39, Fbxo4, Fbxo40, Fbxo42, Fbxo43, Fbxo44, Fbxo45, Fbxo46, Fbxo47, Fbxo48, Fbxo5, Fbxo6, Fbxo7,
Fbxo8, Fbxo9, Fbxw11, Fbxw13, Fbxw17, Fbxw2, Fbxw4, Fbxw5, Fbxw7, Fbxw8, Fbxw9, Fcer1g, Fcf1, Fcgbp, Fcgrt, Fcho1, Fcho2, Fchsd1, Fchsd2, Fcna, Fcor, Fcsk, Fdft1, Fdps, Fdx1,
Fdx2, Fdxacb1, Fdxr, Fech, Fem1a, Fem1b, Fem1c, Fen1, Fer1l5, Fermt2, Fermt3, Ferry3, Fetub, Fez1, Fez2, Fgd2, Fgd3, Fgd4, Fgd5, Fgd6, Fgf13, Fgf15, Fgf18, Fgf2, Fgf20,
Fgf7, Fgf9, Fgfbp3, Fgfr1, Fgfr1op2, Fgfr2, Fgfr3, Fgfr4, Fgfrl1, Fggy, Fgl2, Fh1, Fhad1, Fhdc1, Fhip1b, Fhip2a, Fhip2b, Fhit, Fhl1, Fhl2, Fhl3, Fhod1, Fhod3, Fibcd1, Fibin,
Fibp, Ficd, Fig4, Fign, Fignl1, Filip1l, Fimp1, Fip1l1, Fis1, Fitm1, Fitm2, Fiz1, Fjx1, Fkbp10, Fkbp11, Fkbp14, Fkbp15, Fkbp1a, Fkbp2, Fkbp3, Fkbp4, Fkbp5, Fkbp7, Fkbp8, Fkbp9,
Fkbpl, Fkrp, Fktn, Flad1, Flcn, Flii, Flna, Flnb, Flnc, Flot1, Flot2, Flrt3, Flt3l, Flvcr1, Flvcr2, Flywch1, Flywch2, Fmc1, Fmn1, Fmnl1, Fmnl2, Fmnl3, Fmo4, Fmo5, Fmod,
Fmr1, Fn1, Fn3k, Fn3krp, Fnbp1, Fnbp1l, Fnbp4, Fndc1, Fndc10, Fndc11, Fndc3a, Fndc3b, Fndc5, Fndc7, Fndc8, Fnip2, Fnta, Fntb, Focad, Fos, Fosb, Fosl1, Fosl2, Foxa3, Foxc1,
Foxc2, Foxd1, Foxd2, Foxe1, Foxf1, Foxj1, Foxj2, Foxj3, Foxk1, Foxk2, Foxl2, Foxm1, Foxn2, Foxn3, Foxo1, Foxo3, Foxo4, Foxo6, Foxp1, Foxp2, Foxp4, Foxred1, Foxred2, Foxs1, Fpgs,
Fpgt, Fpr2, Fpr3, Fra10ac1, Fras1, Frat1, Frat2, Frem1, Frem2, Frg1, Frg2f1, Frk, Frmd4a, Frmd4b, Frmd5, Frmd6, Frmd8, Frs2, Frs3, Fry, Fryl, Frzb, Fscn1, Fsip1, Fstl1,
Fstl3, Fth1, Ftl1, Ftl1-ps1, Fto, Ftsj1, Ftsj3, Fubp1, Fubp3, Fuca1, Fundc1, Fuom, Furin, Fus, Fut10, Fut4, Fut7, Fut8, Fuz, Fv1, Fxn, Fxr1, Fxr2, Fxyd5, Fyb1,
Fyb2, Fyco1, Fyn, Fyttd1, Fzd1, Fzd2, Fzd3, Fzd4, Fzd5, Fzd7, Fzd8, Fzd9, Fzr1, G0s2, G2e3, G3bp1, G3bp2, G430095P16Rik, G6pc3, G6pdx, Gaa, Gab1, Gab2, Gab3, Gabarap,
Gabarapl1, Gabarapl2, Gabbr1, Gabpa, Gabpb1, Gabpb2, Gabrb3, Gabrd, Gad1, Gadd45a, Gadd45b, Gadd45g, Gak, Gale, Galk1, Galk2, Galns, Galnt1, Galnt10, Galnt11, Galnt15, Galnt16, Galnt18, Galnt2, Galnt3,
Galnt4, Galnt7, Galp, Galr1, Galr2, Galr3, Galt, Gamt, Gan, Ganab, Ganc, Gap43, Gapdh, Gapvd1, Gar1, Garem1, Garem2, Garin1a, Garin1b, Garin5a, Garnl3, Garre1, Gars1, Gart, Gas1,
Gas2, Gas2l1, Gas2l3, Gas7, Gask1b, Gata3, Gata3un, Gata4, Gata5, Gata6, Gatad1, Gatad2a, Gatad2b, Gatb, Gatc, Gatd1, Gatd3a, Gba1, Gba2, Gbe1, Gbf1, Gbp2, Gbp4, Gbp5, Gbp7,
Gbx1, Gbx2, Gca, Gcat, Gcc1, Gcc2, Gcdh, Gcfc2, Gch1, Gchfr, Gck, Gclm, Gcn1, Gcnt1, Gcnt2, Gcnt4, Gcsam, Gcsh, Gda, Gdap1, Gdap2, Gde1, Gdf1, Gdf15, Gdf5,
Gdf7, Gdf9, Gdi1, Gdi2, Gdnf, Gdpd1, Gdpd2, Gdpd3, Gdpd5, Gdpgp1, Gem, Gemin2, Gemin4, Gemin5, Gemin6, Gemin7, Gemin8, Gen1, Get1, Get3, Get4, Gfap, Gfer, Gfi1b, Gfm1,
Gfm2, Gfod1, Gfod2, Gfpt1, Gfpt2, Gfra1, Gfra4, Gfus, Gga1, Gga2, Gga3, Ggact, Ggct, Ggcx, Ggn, Ggnbp1, Ggnbp2, Ggps1, Ggt1, Ggt5, Ggt7, Gh, Ghdc, Ghitm, Ghr,
Gid4, Gid8, Gigyf1, Gigyf2, Gimap8, Gimap9, Gin1, Ginm1, Gins1, Gins2, Gins3, Gins4, Gipc1, Gipc2, Git1, Git2, Gja1, Gja3, Gja4, Gja8, Gjb2, Gjb3, Gjb4, Gjc1, Gjc2,
Gk, Gk5, Gkap1, Gla, Glb1l, Glb1l2, Glcci1, Glce, Gle1, Glg1, Gli1, Gli2, Gli3, Glipr1, Glipr1l1, Glipr2, Glis2, Glis3, Glmn, Glmp, Glo1, Glod4, Glp2r, Glra1, Glra2,
Glrb, Glrx, Glrx2, Glrx3, Glrx5, Gls, Gls2, Glt28d2, Glt6d2, Glt8d1, Glt8d2, Gltp, Glud1, Glul, Glyr1, Gm10032, Gm10190, Gm10306, Gm10406, Gm10447, Gm10549, Gm10642, Gm10643, Gm10644, Gm10699,
Gm10715, Gm10717, Gm10718, Gm10719, Gm10720, Gm10722, Gm10762, Gm10778, Gm10800, Gm10837, Gm10840, Gm10941, Gm10944, Gm10964, Gm10974, Gm11042, Gm11146, Gm11149, Gm11168, Gm11175, Gm11444, Gm11627, Gm11992, Gm12258, Gm12353,
Gm13271, Gm13275, Gm13278, Gm13889, Gm14137, Gm14305, Gm14322, Gm14325, Gm14326, Gm14399, Gm14403, Gm14410, Gm14418, Gm14443, Gm15128, Gm15446, Gm16181, Gm16253, Gm17268, Gm17349, Gm17482, Gm17490, Gm17535, Gm19426, Gm19684,
Gm20390, Gm20403, Gm20422, Gm20431, Gm20441, Gm20449, Gm20458, Gm20479, Gm20503, Gm20517, Gm20518, Gm20521, Gm20538, Gm20695, Gm20696, Gm20708, Gm20715, Gm21083, Gm21738, Gm21798, Gm21905, Gm21969, Gm21972, Gm21974, Gm21981,
Gm21985, Gm21992, Gm2237, Gm26596, Gm266, Gm26920, Gm26938, Gm26965, Gm27021, Gm27029, Gm28036, Gm28041, Gm28042, Gm28043, Gm28044, Gm28047, Gm28051, Gm28539, Gm28557, Gm28778, Gm28845, Gm29394, Gm29427, Gm29609, Gm2a,
Gm3086, Gm3164, Gm3248, Gm3336, Gm3468, Gm3512, Gm3604, Gm3625, Gm3646, Gm37240, Gm3739, Gm37988, Gm42420, Gm42674, Gm42688, Gm42791, Gm42878, Gm42957, Gm43552, Gm43720, Gm43738, Gm44503, Gm4707, Gm4861, Gm49342,
Gm49486, Gm49948, Gm5113, Gm5148, Gm527, Gm5444, Gm5447, Gm5464, Gm5475, Gm5617, Gm6034, Gm6658, Gm6899, Gm7008, Gm7168, Gm8108, Gm8113, Gm8206, Gm8439, Gm973, Gm9758, Gm9776, Gm9903, Gm9936, Gm9949,
Gm9955, Gm9958, Gm9978, Gmcl1, Gmds, Gmeb1, Gmeb2, Gmfb, Gmfg, Gmip, Gmnn, Gmppa, Gmppb, Gmpr, Gmpr2, Gmps, Gna11, Gna12, Gna13, Gna14, Gnai1, Gnai2, Gnai3, Gnal, Gnao1,
Gnaq, Gnas, Gnat1, Gnaz, Gnb1, Gnb1l, Gnb2, Gnb3, Gne, Gng10, Gng11, Gng12, Gng2, Gng5, Gng7, Gng8, Gngt2, Gnl1, Gnl2, Gnl3, Gnl3l, Gnpat, Gnpda2, Gnpnat1, Gnptab,
Gnptg, Gns, Golga1, Golga2, Golga3, Golga4, Golga5, Golga7, Golgb1, Golim4, Golph3, Golph3l, Golt1b, Gon4l, Gon7, Gopc, Gorab, Gorasp1, Gorasp2, Gosr1, Gosr2, Got1, Got2, Gpa33, Gpaa1,
Gpalpp1, Gpam, Gpank1, Gpat3, Gpat4, Gpatch1, Gpatch11, Gpatch2, Gpatch2l, Gpatch3, Gpatch4, Gpatch8, Gpbp1, Gpbp1l1, Gpc1, Gpc2, Gpc3, Gpc5, Gpc6, Gpcpd1, Gpd1l, Gpd2, Gper1, Gpha2, Gphn,
Gphr, Gpi1, Gpkow, Gpld1, Gpn1, Gpn2, Gpn3, Gpr107, Gpr108, Gpr119, Gpr137, Gpr137b, Gpr137c, Gpr146, Gpr149, Gpr153, Gpr155, Gpr156, Gpr157, Gpr160, Gpr162, Gpr173, Gpr176, Gpr18, Gpr180,
Gpr183, Gpr19, Gpr3, Gpr35, Gpr37, Gpr39, Gpr63, Gpr84, Gprasp1, Gprasp2, Gprasp3, Gprc5b, Gprc5c, Gprin3, Gps1, Gps2, Gpsm1, Gpsm2, Gpt2, Gpx1, Gpx3, Gpx4, Gpx7, Gpx8, Gramd1a,
Gramd1b, Gramd2a, Gramd2b, Gramd4, Grb14, Grb2, Grcc10, Greb1l, Grem2, Grep1, Grhl1, Grhl2, Grhpr, Gria1, Gria2, Gria3, Grid2ip, Grifin, Grik2, Grik4, Grin2a, Grin2b, Grin2c, Grin3a, Grip1,
Gripap1, Grk2, Grk4, Grk5, Grk6, Grm4, Grm7, Grm8, Grn, Grpel1, Grpel2, Grpr, Grsf1, Grtp1, Grwd1, Gsap, Gsc2, Gsdme, Gse1, Gsk3a, Gsk3b, Gskip, Gsn, Gspt1, Gsr,
Gss, Gsta3, Gsta4, Gstcd, Gstk1, Gstm1, Gstm2, Gstm3, Gstm4, Gstm5, Gstm6, Gstm7, Gsto1, Gsto2, Gstp1, Gstp2, Gstt1, Gstt3, Gstz1, Gsx1, Gtf2a1, Gtf2a2, Gtf2b, Gtf2e1, Gtf2e2,
Gtf2f1, Gtf2f2, Gtf2h1, Gtf2h2, Gtf2h3, Gtf2h4, Gtf2h5, Gtf2i, Gtf2ird1, Gtf2ird2, Gtf3a, Gtf3c1, Gtf3c2, Gtf3c3, Gtf3c4, Gtf3c5, Gtf3c6, Gtpbp1, Gtpbp10, Gtpbp2, Gtpbp3, Gtpbp4, Gtpbp6, Gtpbp8, Gtse1,
Gucd1, Gucy1a1, Gucy1b1, Guf1, Guk1, Gulp1, Gusb, Gxylt1, Gxylt2, Gyg1, Gypa, Gypc, Gys1, Gzf1, Gzmk, H13, H1f10, H1f2, H1f3, H1f4, H1f8, H1f9, H2-DMa, H2-M1, H2-Q4,
H2-Q7, H2-T10, H2-T22, H2-T23, H2-T24, H2-T3, H2ab1, H2ac10, H2ac11, H2ac13, H2ac15, H2ac18, H2ac20, H2ac21, H2ac22, H2ac23, H2ac25, H2ac4, H2ac6, H2ac7, H2ac8, H2aj, H2al3, H2ax, H2az1,
H2az2, H2bc14, H2bc18, H2bc21, H2bc22, H2bc27, H2bc3, H2bc4, H2bc7, H2bc9, H3-3a, H3c1, H3c2, H4c1, H60b, H6pd, Habp4, Hacd1, Hacd2, Hace1, Hacl1, Hacl2, Hadha, Hadhb, Hagh,
Haghl, Hap1, Hapln2, Harbi1, Hars1, Hars2, Has2, Has3, Haspin, Hat1, Haus1, Haus2, Haus3, Haus4, Haus5, Haus6, Haus7, Haus8, Hax1, Hbegf, Hbp1, Hbq1a, Hbq1b, Hbs1l, Hc,
Hcar1, Hccs, Hcfc1, Hcfc1r1, Hcfc2, Hck, Hcn1, Hcn3, Hcrtr1, Hdac1, Hdac10, Hdac11, Hdac4, Hdac5, Hdac6, Hdac7, Hdac8, Hdc, Hddc2, Hddc3, Hdgf, Hdgfl2, Hdgfl3, Hdhd2, Hdhd3,
Hdhd5, Hdlbp, Heatr1, Heatr3, Heatr5a, Heatr5b, Heatr6, Hebp2, Heca, Hectd1, Hectd2, Hectd3, Hectd4, Hecw2, Heg1, Helb, Hells, Helq, Helz, Helz2, Hemgn, Hemk1, Hemk2, Hepacam2, Herc1,
Herc2, Herc3, Herc4, Herc6, Herpud1, Herpud2, Hes1, Hes2, Hes6, Hexa, Hexb, Hexd, Hexim1, Hexim2, Hey2, Hfm1, Hgf, Hgfac, Hgh1, Hgs, Hgsnat, Hhat, Hhex, Hhipl1, Hhla1,
Hibadh, Hibch, Hic1, Hic2, Hid1, Hif1a, Hif1an, Hif3a, Higd1a, Higd2a, Hikeshi, Hilpda, Hinfp, Hint1, Hint2, Hint3, Hip1, Hip1r, Hipk1, Hipk2, Hipk3, Hipk4, Hira, Hirip3, Hist1h2ap,
Hivep1, Hivep2, Hivep3, Hjurp, Hk1, Hk2, Hkdc1, Hlcs, Hlf, Hltf, Hlx, Hmbox1, Hmbs, Hmces, Hmcn1, Hmg20a, Hmg20b, Hmga1, Hmga2, Hmgb1, Hmgb2, Hmgb3, Hmgcl, Hmgcr, Hmgcs1,
Hmgcs2, Hmgn1, Hmgn2, Hmgn3, Hmgn5, Hmgxb4, Hmmr, Hmox1, Hmox2, Hnrnpa0, Hnrnpa1, Hnrnpa2b1, Hnrnpa3, Hnrnpab, Hnrnpc, Hnrnpd, Hnrnpdl, Hnrnpf, Hnrnph1, Hnrnph2, Hnrnph3, Hnrnpk, Hnrnpl, Hnrnpll, Hnrnpm,
Hnrnpr, Hnrnpu, Hnrnpul1, Hnrnpul2, Hoatz, Hoga1, Homer1, Homer2, Homer3, Homez, Hook1, Hook2, Hook3, Hopx, Hormad2, Hoxa1, Hoxa10, Hoxa2, Hoxa3, Hoxa4, Hoxa5, Hoxa7, Hoxa9, Hoxb4, Hoxb5,
Hoxb6, Hoxb9, Hoxc10, Hoxc13, Hoxc5, Hoxd10, Hoxd12, Hoxd8, Hp1bp3, Hpca, Hpcal1, Hpdl, Hpf1, Hpn, Hprt1, Hps1, Hps3, Hps4, Hps5, Hps6, Hras, Hrct1, Hrh1, Hrh3, Hrob,
Hs1bp3, Hs2st1, Hs3st1, Hs3st2, Hs3st3b1, Hs3st5, Hs3st6, Hs6st1, Hs6st2, Hs6st3, Hsbp1, Hscb, Hsd17b10, Hsd17b11, Hsd17b12, Hsd17b14, Hsd17b4, Hsd17b7, Hsd17b8, Hsd3b7, Hsdl1, Hsdl2, Hsf1, Hsf2, Hsf2bp,
Hsf4, Hsp90aa1, Hsp90ab1, Hsp90b1, Hspa13, Hspa14, Hspa1a, Hspa1b, Hspa1l, Hspa2, Hspa4, Hspa5, Hspa8, Hspa9, Hspb1, Hspb2, Hspb3, Hspb6, Hspb7, Hspbap1, Hspbp1, Hspd1, Hspe1, Hspg2, Hsph1,
Htatsf1, Htr1a, Htr1b, Htr6, Htra1, Htra2, Htra3, Hunk, Hus1, Huwe1, Hvcn1, Hyal1, Hyal2, Hycc1, Hycc2, Hydin, Hyi, Hykk, Hyls1, Hyou1, Hypk, I0C0044D17Rik, Iah1, Iars1, Iars2,
Iba57, Ibtk, Ica1, Icam4, Icam5, Ice1, Ice2, Icmt, Icosl, Id1, Id2, Id3, Id4, Idh1, Idh2, Idh3a, Idh3b, Idh3g, Idi1, Idnk, Ido1, Ido2, Ids, Idua, Ier2,
Ier3, Ier3ip1, Ier5, Ier5l, Iffo1, Iffo2, Ifi203, Ifi204, Ifi211, Ifi213, Ifi27, Ifi30, Ifi35, Ifi47, Ifih1, Ifit1, Ifit1bl1, Ifit2, Ifit3b, Ifitm10, Ifitm2, Ifitm3, Ifitm6, Ifnar1, Ifnar2,
Ifnb1, Ifngr1, Ifngr2, Ifnlr1, Ifnz, Ifrd1, Ifrd2, Ift122, Ift140, Ift172, Ift20, Ift22, Ift25, Ift27, Ift38, Ift43, Ift46, Ift52, Ift54, Ift56, Ift57, Ift70a1, Ift70b, Ift74, Ift80,
Ift81, Ift88, Iftap, Igbp1, Igf1, Igf1r, Igf2, Igf2bp1, Igf2bp2, Igf2r, Igfbp3, Igfbp4, Igfbp6, Igfbp7, Igfbpl1, Igflr1, Ighmbp2, Ighv1-67, Ighv1-69, Ighv11-1, Igkv8-27, Iglc4, Igsf1, Igsf11, Igsf3,
Igsf5, Igsf8, Igsf9, Igsf9b, Iigp1, Ik, Ikbip, Ikbkb, Ikbke, Ikbkg, Ikzf2, Ikzf3, Ikzf5, Il10rb, Il11ra1, Il12b, Il12rb1, Il15, Il15ra, Il17b, Il17c, Il17d, Il17rb, Il17rd, Il17re,
Il18r1, Il18rap, Il1a, Il1r1, Il1r2, Il1rap, Il1rapl1, Il1rapl2, Il1rl1, Il20ra, Il20rb, Il27, Il27ra, Il2ra, Il2rb, Il36a, Il3ra, Il4i1, Il4ra, Il6, Il6ra, Il6st, Il7, Il9r, Ildr2,
Ilf2, Ilf3, Ilk, Ilkap, Ilrun, Immp1l, Immp2l, Immt, Imp3, Imp4, Impa1, Impa2, Impact, Impdh1, Impdh2, Inafm2, Inava, Inca1, Incenp, Inf2, Ing1, Ing2, Ing3, Ing4, Ing5,
Inha, Inhbb, Inhca, Inip, Inka1, Inka2, Ino80, Ino80b, Ino80c, Ino80d, Ino80e, Inpp1, Inpp4a, Inpp4b, Inpp5a, Inpp5b, Inpp5e, Inpp5f, Inpp5k, Inppl1, Insc, Insig1, Insig2, Insl6, Insm1,
Insr, Insrr, Insyn1, Insyn2a, Insyn2b, Ints1, Ints10, Ints11, Ints12, Ints13, Ints14, Ints2, Ints3, Ints4, Ints5, Ints6, Ints6l, Ints7, Ints8, Ints9, Intu, Invs, Ip6k1, Ip6k2, Ipmk,
Ipo11, Ipo13, Ipo4, Ipo5, Ipo7, Ipo8, Ipo9, Ipp, Ippk, Iqank1, Iqcc, Iqce, Iqcf1, Iqcg, Iqch, Iqck, Iqgap1, Iqgap2, Iqgap3, Iqsec1, Iqub, Irag1, Irak1, Irak2, Irak3,
Irak4, Ireb2, Irf1, Irf2, Irf2bp1, Irf2bp2, Irf2bpl, Irf3, Irf5, Irf6, Irf7, Irf8, Irf9, Irgm1, Irgm2, Irgq, Irs1, Irs2, Irx1, Irx2, Irx3, Irx5, Irx6, Isca1, Isca2,
Iscu, Isg15, Isg20l2, Isl2, Islr, Islr2, Ism1, Isoc2a, Isoc2b, Ist1, Isy1, Isyna1, Itch, Itfg1, Itfg2, Itga1, Itga10, Itga2b, Itga4, Itga5, Itga6, Itga8, Itga9, Itgal, Itgav,
Itgb1, Itgb1bp1, Itgb1bp2, Itgb3bp, Itgb4, Itgb5, Itgb6, Itgb7, Itgb8, Itgbl1, Itih1, Itln1, Itm2c, Itpa, Itpk1, Itpkc, Itpr1, Itpr2, Itpr3, Itprid2, Itprip, Itpripl1, Itpripl2, Itsn1, Itsn2,
Ivd, Ivns1abp, Iws1, Izumo1, Izumo4, Jade1, Jade2, Jade3, Jag1, Jag2, Jagn1, Jak1, Jak2, Jak3, Jakmip1, Jakmip3, Jam2, Jam3, Jarid2, Jcad, Jdp2, Jkamp, Jmjd1c, Jmjd4, Jmjd6,
Jmjd7, Jmjd8, Jmy, Josd1, Josd2, Jph2, Jpt1, Jpt2, Jrk, Jrkl, Jsrp1, Jtb, Jun, Junb, Jup, Kalrn, Kank1, Kank2, Kank3, Kansl1, Kansl1l, Kansl2, Kansl3, Kantr, Kars1,
Kat14, Kat2a, Kat2b, Kat5, Kat6a, Kat6b, Kat7, Kat8, Katna1, Katnal1, Katnal2, Katnb1, Katnbl1, Katnip, Kazald1, Kazn, Kbtbd11, Kbtbd12, Kbtbd13, Kbtbd2, Kbtbd3, Kbtbd4, Kbtbd6, Kbtbd7, Kbtbd8,
Kcmf1, Kcna4, Kcna7, Kcnab1, Kcnab2, Kcnab3, Kcnb1, Kcnc1, Kcnc3, Kcne3, Kcnf1, Kcng1, Kcng2, Kcng3, Kcnh1, Kcnh2, Kcnh4, Kcnh5, Kcnip1, Kcnip2, Kcnip3, Kcnip4, Kcnj11, Kcnj2, Kcnj4,
Kcnj6, Kcnk10, Kcnk13, Kcnk15, Kcnk2, Kcnk3, Kcnk4, Kcnk5, Kcnma1, Kcnmb1, Kcnmb4, Kcnn2, Kcnn3, Kcnn4, Kcnq1, Kcnq5, Kcnt1, Kcnt2, Kcp, Kctd1, Kctd10, Kctd11, Kctd12, Kctd13, Kctd14,
Kctd15, Kctd17, Kctd18, Kctd19, Kctd2, Kctd20, Kctd21, Kctd3, Kctd5, Kctd6, Kctd7, Kctd8, Kctd9, Kdelr1, Kdelr2, Kdelr3, Kdf1, Kdg4, Kdm1a, Kdm1b, Kdm2b, Kdm3a, Kdm3b, Kdm4a, Kdm4b,
Kdm4c, Kdm4d, Kdm5a, Kdm5b, Kdm5c, Kdm6a, Kdm6b, Kdm7a, Kdm8, Kdsr, Keap1, Kel, Khdc4, Khdrbs1, Khdrbs3, Khk, Khnyn, Khsrp, Kiaa0100, Kiaa0895, Kiaa1522, Kidins220, Kif11, Kif13a, Kif13b,
Kif14, Kif15, Kif16b, Kif17, Kif18a, Kif18b, Kif1b, Kif1c, Kif20a, Kif20b, Kif21a, Kif21b, Kif22, Kif23, Kif24, Kif26a, Kif2a, Kif2c, Kif3a, Kif3b, Kif3c, Kif4, Kif5b, Kif5c, Kif6,
Kif7, Kif9, Kifap3, Kifbp, Kifc1, Kifc2, Kifc3, Kifc5b, Kin, Kirrel1, Kirrel2, Kirrel3, Kiss1r, Kit, Kitl, Kiz, Klc1, Klc2, Klc3, Klc4, Klf10, Klf11, Klf13, Klf16, Klf2,
Klf3, Klf4, Klf5, Klf7, Klf8, Klf9, Klhdc1, Klhdc10, Klhdc2, Klhdc3, Klhdc4, Klhdc8a, Klhdc8b, Klhdc9, Klhl10, Klhl11, Klhl12, Klhl13, Klhl15, Klhl17, Klhl18, Klhl2, Klhl20, Klhl21, Klhl22,
Klhl23, Klhl24, Klhl25, Klhl26, Klhl28, Klhl31, Klhl32, Klhl35, Klhl36, Klhl38, Klhl40, Klhl42, Klhl7, Klhl8, Klhl9, Klk14, Klra1, Klra4, Klrb1b, Klrg2, Kmt2a, Kmt2b, Kmt2d, Kmt2e, Kmt5a,
Kmt5b, Kmt5c, Knl1, Knop1, Knstrn, Kntc1, Kpna1, Kpna2, Kpna3, Kpna4, Kpna6, Kpnb1, Kptn, Krabd3, Krabd5, Kras, Krcc1, Kremen1, Kremen2, Kri1, Krit1, Krr1, Krt12, Krt13, Krt19,
Krt20, Krt222, Krt39, Krt5, Krt72, Krt8, Krt80, Krt86, Krtap1-5, Krtap13-22, Krtap20-23, Krtap28-13, Krtap4-25, Krtcap2, Ksr1, Kti12, Ktn1, Kxd1, Kyat1, Kyat3, Kynu, L2hgdh, L3hypdh, L3mbtl1, L3mbtl2,
L3mbtl3, Lacc1, Lactb, Lactb2, Lactbl1, Lad1, Lama1, Lama4, Lama5, Lamb1, Lamb3, Lamc1, Lamc2, Lamc3, Lamp1, Lamp2, Lamp3, Lamtor1, Lamtor2, Lamtor3, Lamtor4, Lamtor5, Lancl1, Lancl2, Lap3,
Laptm4a, Laptm4b, Large1, Large2, Larp1b, Larp4, Larp4b, Larp6, Larp7, Lars1, Lars2, Las1l, Lasp1, Lat2, Lats2, Layn, Lbh, Lbhd1, Lbr, Lbx2, Lca5, Lca5l, Lce3c, Lck, Lclat1,
Lcmt1, Lcmt2, Lcn2, Lcorl, Lcp1, Lctl, Ldaf1, Ldah, Ldb1, Ldb3, Ldha, Ldhb, Ldlr, Ldlrad3, Ldlrad4, Ldlrap1, Leap2, Lect2, Lef1, Lekr1, Lemd1, Lemd2, Lemd3, Lenep, Leng1,
Leng8, Leo1, Leprot, Leprotl1, Letm1, Letm2, Letmd1, Lfng, Lgals1, Lgals2, Lgals3, Lgals3bp, Lgals8, Lgals9, Lgalsl, Lgi1, Lgi4, Lgmn, Lgr4, Lgr5, Lgr6, Lhb, Lhfpl2, Lhfpl6, Lhfpl7,
Lhx1, Lhx2, Lias, Liat1, Lif, Lifr, Lig1, Lig3, Lig4, Lilra5, Lima1, Limch1, Limd1, Limd2, Limk1, Limk2, Lims1, Lims2, Lin28a, Lin37, Lin52, Lin54, Lin7b, Lin7c, Lin9,
Lingo1, Lingo2, Lins1, Lipa, Lipe, Lipf, Lipg, Lipt1, Lipt2, Litaf, Lix1, Lix1l, Llgl1, Llgl2, Llph, Lman1, Lman2, Lman2l, Lmbr1, Lmbr1l, Lmbrd1, Lmbrd2, Lmcd1, Lmf1, Lmf2,
Lmln, Lmna, Lmnb1, Lmnb2, Lmo1, Lmo2, Lmo4, Lmo7, Lmod1, Lmod2, Lmod3, Lmtk2, Lmtk3, Lnpep, Lnpk, Lnx1, Lnx2, Lonp1, Lonp2, Lonrf1, Lonrf2, Lonrf3, Lox, Loxl1, Loxl3,
Lpar1, Lpar3, Lpar4, Lpar6, Lpcat1, Lpcat2, Lpcat3, Lpcat4, Lpgat1, Lpin1, Lpin2, Lpin3, Lpp, Lratd1, Lratd2, Lrba, Lrch1, Lrch3, Lrch4, Lrfn2, Lrfn4, Lrfn5, Lrguk, Lrif1, Lrig1,
Lrig2, Lrig3, Lrmda, Lrp1, Lrp10, Lrp11, Lrp12, Lrp2bp, Lrp5, Lrp6, Lrp8, Lrpap1, Lrpprc, Lrrc1, Lrrc10b, Lrrc14, Lrrc14b, Lrrc15, Lrrc20, Lrrc23, Lrrc24, Lrrc27, Lrrc28, Lrrc34, Lrrc36,
Lrrc39, Lrrc3c, Lrrc40, Lrrc41, Lrrc42, Lrrc45, Lrrc46, Lrrc47, Lrrc49, Lrrc51, Lrrc56, Lrrc57, Lrrc58, Lrrc59, Lrrc61, Lrrc66, Lrrc7, Lrrc71, Lrrc73, Lrrc74b, Lrrc75a, Lrrc75b, Lrrc78, Lrrc8a, Lrrc8b,
Lrrc8c, Lrrc8d, Lrrcc1, Lrrfip1, Lrrfip2, Lrriq1, Lrriq3, Lrriq4, Lrrk1, Lrrk2, Lrrn4cl, Lrrtm1, Lrrtm3, Lrsam1, Lrtm1, Lrwd1, Lsamp, Lsg1, Lsm1, Lsm10, Lsm11, Lsm12, Lsm14a, Lsm14b, Lsm2,
Lsm3, Lsm4, Lsm5, Lsm6, Lsm7, Lsm8, Lsmem1, Lsp1, Lsr, Lss, Lst1, Lta4h, Ltb4r2, Ltbp1, Ltbp2, Ltbp4, Ltbr, Ltf, Ltn1, LTO1, Ltv1, Luc7l, Luc7l2, Luc7l3, Lurap1,
Lurap1l, Luzp1, Ly6e, Ly6g, Ly6g5b, Ly6g6d, Ly6k, Ly6m, Ly75, Ly96, Lyar, Lyg1, Lyl1, Lypla1, Lypla2, Lyrm1, Lyrm2, Lyrm4, Lyrm7, Lyrm9, Lyset, Lysmd1, Lysmd3, Lysmd4, Lyst,
Lyzl4, Lyzl6, Lzic, Lztfl1, Lztr1, Lzts2, Lzts3, M1ap, M6pr, Mab21l1, Mab21l3, Macf1, Macir, Maco1, Macrod1, Macrod2, Macroh2a1, Macroh2a2, Mad1l1, Mad2l1, Mad2l1bp, Mad2l2, Madcam1, Madd, Maea,
Maf, Maf1, Mafa, Mafb, Maff, Mafg, Mafk, Mageb3, Maged1, Maged2, Mageh1, Magi1, Magi2, Magi3, Magoh, Magohb, Magt1, Maip1, Mak, Mak16, Mal, Malsu1, Malt1, Mamdc4, Maml1,
Mamld1, Mamstr, Man1a, Man1a2, Man1b1, Man1c1, Man2a1, Man2a2, Man2b1, Man2b2, Man2c1, Manba, Manbal, Manea, Manf, Mansc1, Maoa, Map1a, Map1b, Map1lc3a, Map1lc3b, Map1s, Map2k1, Map2k2, Map2k3,
Map2k4, Map2k5, Map2k6, Map2k7, Map3k1, Map3k10, Map3k11, Map3k12, Map3k14, Map3k15, Map3k2, Map3k20, Map3k3, Map3k4, Map3k5, Map3k6, Map3k7, Map3k7cl, Map3k8, Map3k9, Map4, Map4k1, Map4k2, Map4k3, Map4k4,
Map4k5, Map6, Map7, Map7d1, Map9, Mapda, Mapk1, Mapk10, Mapk11, Mapk14, Mapk15, Mapk1ip1l, Mapk3, Mapk6, Mapk7, Mapk8, Mapk8ip3, Mapk9, Mapkap1, Mapkapk2, Mapkapk3, Mapkapk5, Mapkbp1, Mapre1, Mapre2,
Mapre3, Mapt, Marchf2, Marchf3, Marchf5, Marchf6, Marchf7, Marchf8, Marcks, Marcksl1, Marf1, Mark1, Mark2, Mark3, Mark4, Mars1, Mars2, Marveld1, Marveld2, Marveld3, Mas1, Maskbp3, Masp1, Mast1, Mast2,
Mast3, Mast4, Mastl, Mat1a, Mat2a, Mat2b, Matcap1, Matn2, Matn3, Matr3, Mau2, Mavs, Max, Mb21d2, Mbd2, Mbd3, Mbd4, Mbd5, Mbd6, Mbip, Mblac1, Mblac2, Mbnl1, Mbnl2, Mbnl3,
Mboat1, Mboat2, Mboat7, Mbp, Mbtd1, Mbtps1, Mbtps2, Mc1r, Mc3r, Mc5r, Mcam, Mcat, Mcc, Mccc1, Mccc2, Mcee, Mcf2l, Mcfd2, Mcl1, Mcm10, Mcm2, Mcm3, Mcm3ap, Mcm4, Mcm6,
Mcm7, Mcm8, Mcmbp, Mcoln1, Mcoln2, Mcoln3, Mcph1, Mcrip2, Mcrs1, Mctp1, Mctp2, Mcts1, Mcts2, Mcu, Mcub, Mcur1, Mdc1, Mdfi, Mdfic, Mdga1, Mdh1, Mdh1b, Mdh2, Mdm2, Mdm4,
Mdn1, Mdp1, Me2, Me3, Mea1, Meaf6, Meak7, Mecom, Mecp2, Mecr, Med1, Med10, Med11, Med12, Med12l, Med13, Med13l, Med14, Med15, Med16, Med17, Med18, Med19, Med20, Med21,
Med22, Med24, Med25, Med26, Med27, Med28, Med29, Med30, Med31, Med4, Med6, Med7, Med8, Med9, Medag, Mef2a, Mef2b, Mef2c, Mef2d, Megf10, Megf6, Megf8, Megf9, Mei4, Meig1,
Meiosin, Meis1, Meis3, Melk, Meltf, Memo1, Men1, Mepce, Mertk, Mesd, Mest, Met, Metap1, Metap1d, Metap2, Metrn, Metrnl, Mettl1, Mettl13, Mettl14, Mettl15, Mettl16, Mettl17, Mettl18, Mettl2,
Mettl21a, Mettl22, Mettl23, Mettl24, Mettl25, Mettl25b, Mettl26, Mettl27, Mettl28, Mettl3, Mettl4, Mettl5, Mettl6, Mettl8, Mettl9, Mex3b, Mex3c, Mfap1a, Mfap1b, Mfap3, Mfap3l, Mfap5, Mff, Mfge8, Mfhas1,
Mfn1, Mfn2, Mfrp, Mfsd1, Mfsd11, Mfsd12, Mfsd2a, Mfsd2b, Mfsd6, Mfsd6l, Mfsd8, Mga, Mgarp, Mgat1, Mgat2, Mgat3, Mgat4a, Mgat4b, Mgat5, Mgat5b, Mgll, Mgme1, Mgmt, Mgp, Mgrn1,
Mgst1, Mgst2, Mgst3, Mia2, Mia3, Mib1, Mib2, Mical1, Mical2, Micall1, Micall2, Micos10, Micos13, Micu1, Micu2, Micu3, Mid1, Mid1ip1, Mideas, Midn, Mief1, Mief2, Mien1, Mier1, Mier2,
Mier3, Mif, Mif4gd, Miga2, Miip, Mims1, Mims2, Minar1, Mindy1, Mindy2, Mindy3, Mindy4, Mink1, Minpp1, Mios, Mipep, Mipol1, Mis12, Mis18a, Mis18bp1, Misfa, Misp, Misp3, Mitd1, Mitf,
Mix23, Mkks, Mkln1, Mknk1, Mknk2, Mkrn1, Mkrn2, Mkrn3, Mks1, Mkx, Mlec, Mlf1, Mlf2, Mlh1, Mlh3, Mlkl, Mllt1, Mllt10, Mllt11, Mllt3, Mllt6, Mlst8, Mlx, Mlxip, Mlxipl
